Relations of Homo sapiens PKD2L1 in curated interaction databases, through Pathway Commons

PKD2L1 interacts with CLDN19 (IntAct/BioGRID) [PMID 25910212]; PKD1L3 (IntAct) [PMID 18535624]; TNNI1 (BioGRID) [PMID 12809519]; TNNI2 (HPRD) [PMID 12809519]; TNNI3 (BioGRID/HPRD) [PMID 12809519].